heme catabolic process
Escherichia coli K-12, Gene Ontology annotations

The chemical reactions and pathways resulting in the breakdown of heme, any compound of iron complexed in a porphyrin (tetrapyrrole) ring.

Identifier: GO:0042167
Synonyms: haem catabolic process; haem catabolism; heme breakdown; heme catabolism; heme degradation
Parent terms: is a porphyrin-containing compound catabolic process; is a heme metabolic process; is a pigment catabolic process
Aspect: biological process
Evidence codes: IBA biological aspect of ancestor

Genes annotated directly (1):
- fpr (flavodoxin/ferredoxin-NADP(+) reductase): involved in, IBA
